Organism: Homo sapiens
Source: miEAA, miRPathDB GO Cellular component mature

microRNAs (1):
- hsa-miR-155-5p

microRNA set: Schmidt-Lanterman incisure
